# AC098973.1

Organism: Homo sapiens
Source: miEAA, NPInter mature

microRNAs (9):
- hsa-miR-134-5p
- hsa-miR-144-3p
- hsa-miR-196b-3p
- hsa-miR-199a-5p
- hsa-miR-199b-5p
- hsa-miR-216a-3p
- hsa-miR-3129-5p
- hsa-miR-3681-3p
- hsa-miR-379-3p
